normal growth on tetraplatin
Schizosaccharomyces pombe, PomBase single-locus phenotype annotations

A phenotype in which vegetative cell population growth is normal (i.e. indistinguishable from wild type) in a medium containing tetraplatin.

Identifier: FYPO:0004410
Synonyms: normal cell population growth in presence of tetraplatin; normal cell population growth on tetraplatin; normal vegetative cell population growth on tetraplatin
Parent terms: is a normal vegetative cell population growth

Genes whose perturbation gives this phenotype (14):
- rad1 (checkpoint clamp complex protein Rad1): rad1-1 (unknown, Not assayed or wild type, cell growth assay) PMID:9658208; rad19-M9 (unknown, Not assayed or wild type, cell growth assay) PMID:9658208
- rad15 (transcription factor TFIIH complex subunit Rad15): rad15-P (amino_acid_mutation, Not assayed or wild type, cell growth assay) PMID:9658208
- rad16 (DNA repair endonuclease XPF): rad10-198 (nucleotide_mutation, Not assayed or wild type, cell growth assay) PMID:9658208; rad20-M25 (nucleotide_mutation, Not assayed or wild type, cell growth assay) PMID:9658208
- rad17 (RFC-like checkpoint protein Rad17): rad17-W (unknown, Not assayed or wild type, cell growth assay) PMID:9658208
- rad2 (FEN-1 endonuclease Rad2): rad2-44 (unknown, Not assayed or wild type, cell growth assay) PMID:9658208
- rad21 (mitotic cohesin complex non-SMC subunit Rad21): rad21-45 (amino_acid_mutation, Not assayed or wild type, cell growth assay) PMID:9658208
- rad3 (ATR checkpoint kinase Rad3): rad3-136 (unknown, Not assayed or wild type, cell growth assay) PMID:9658208
- rad4 (BRCT domain protein Rad4): rad4-138 (unknown, Not assayed or wild type, cell growth assay) PMID:9658208
- rad52 (DNA recombination mediator Rad52 (previously Rad22)): rad22-67 (unknown, Not assayed or wild type, cell growth assay) PMID:9658208
- rad8 (ATP-dependent chromatin remodeller/ubiquitin-protein ligase E3 Rad8): rad8-190 (unknown, Not assayed or wild type, cell growth assay) PMID:9658208
- rad9 (checkpoint clamp complex protein Rad9): rad9-192 (unknown, Not assayed or wild type, cell growth assay) PMID:9658208
- rhp6 (ubiquitin-conjugating enzyme E2 2): rad6-165 (unknown, Not assayed or wild type, cell growth assay) PMID:9658208
- rqh1 (RecQ type DNA helicase Rqh1): rad12-502 (amino_acid_mutation, Not assayed or wild type, cell growth assay) PMID:9658208
- smc6 (Smc5-6 complex SMC P-loop ATPase subunit Smc6): rad18-X (unknown, Not assayed or wild type, cell growth assay) PMID:9658208
